Organism: Mus musculus
Source: Gene Ontology annotations
Aspect: biological process
Evidence codes: IEA electronic annotation; IGI genetic interaction

Genes annotated directly (6):
- Kl (klotho): acts upstream of or within, IGI with Fgf23 PMID:16436388 | involved in, IEA
- Klb (klotho beta): acts upstream of or within, IGI with Fgf21 PMID:18187602; IGI with Fgfr1 PMID:18187602; IGI with Fgfr3 PMID:18187602 | involved in, IEA
- Fgfr3 (fibroblast growth factor receptor 3): acts upstream of or within, IGI with Fgf21 PMID:18187602; IGI with Klb PMID:18187602
- Fgf23 (fibroblast growth factor 23): acts upstream of or within, IGI with Kl PMID:16436388
- Fgfr1 (fibroblast growth factor receptor 1): acts upstream of or within, IGI with Fgf21 PMID:18187602; IGI with Klb PMID:18187602
- Fgf21 (fibroblast growth factor 21): acts upstream of or within, IGI with Klb PMID:18187602; IGI with Fgfr1 PMID:18187602; IGI with Fgfr3 PMID:18187602

GO term: positive regulation of MAPKKK cascade by fibroblast growth factor receptor signaling pathway
The series of molecular signals generated as a consequence of a fibroblast growth factor receptor binding to one of its physiological ligands resulting in an increase in the rate or frequency of a MAPKKK cascade.
Identifier: GO:0090080
Synonyms: positive regulation of MAPKKK cascade by fibroblast growth factor receptor signalling pathway
Parent terms: is a fibroblast growth factor receptor signaling pathway; is a positive regulation of MAPK cascade
